Transcription factor: YBX2 (Y-box binding protein 2)
Species: Homo sapiens
Database: ChEA3 tissue library, prostate
Content: genes co-expressed with the factor in samples of this tissue

Co-expressed genes (300):
IQSEC2, SSX9P, CTAG1B, AC255093.1, LIG1, CTAG1A, TCF15, AF277315.13, SSX6P, SRRM3, MAGEC2, CLRN3, HSPB1, GPAT2, RP11-1E11.1, GUCY2D, NKX2-5, APLN, ALDH3A2, CTAG2, SSX2, RIBC2, ZNF729, RP13-16H11.9, GFY,
SLITRK6, IRX3, RP11-551L14.7, SSX3, MAGEB2, CILP2, SMC1B, RP11-206L10.17, DDX43P3, ICAM5, ABRACL, GRIN2D, IQGAP3, VN1R87P, PRSS41, ZNF98, RP11-402P6.15, PXMP2, TPTE, DPEP3, KRAS, FAM111B, VIL1, IPO9, SSX2B,
RP4-725G10.4, MAGEL2, RTN4RL1, RGS2, JPH3, MLLT10P1, CTD-3187F8.6, KNOP1P5, RP11-344E13.1, DCAF12L2, GON4L, AC005307.3, HNRNPA1, NUCKS1, PEG10, RP11-763B22.7, PRSS21, SLC47A1P1, CSRNP2, NEMP1, AC010091.1, IRX5, MLLT10P2, HMOX2, CCND1,
CGB2, RP11-22B23.1, GRM8, ACTN4, IGLVV-58, SHISA8, REPS1, PKMYT1, IGLVI-56, CDK2, AF146191.6, RP3-422G23.4, SAMD1, RP1-142F18.2, IRF2BP1, TRAF7, CCKBR, AC255093.2, CRLF1, ANKRD26P1, HMGCS1, ZNF723, CDT1, TNNI3, PTMAP5,
RP11-561N12.2, RBMXP2, POLD1, CENPH, TM4SF5, RP11-22B23.2, DNAAF5, SV2A, CGN, MCM7, PKN3, RP11-1217F2.22, CR769776.3, DDX12P, CTD-2318O12.1, CDH24, CA11, NEK2, SLC25A15P4, LL0YNC03-29C1.1, HBE1, TMT1A, POLE, RADX, BMP6P1,
HSPA2, AC104073.1, DOK6, SREBF2, MEIOB, NECAB2, ZNF849P, RHBDL1, BORA, DPPA5, ASPM, NELFB, H2AZ2, ELOVL6, RP11-746P2.3, AC114776.1, GPR37, DTL, ZC3H18, TMPO, MROH6, ANP32E, CDC25B, RBM22P3, SPDYC,
SRGAP2B, STMN1, FDPS, PARP1, CHAF1A, DDX11, CTXN1, TM6SF2, HMGCR, FOXO1B, PTH2, NUF2, DVL2, EPHA3, SF3A2, IGHV7-81, CNIH2, RNASEH1P1, RHOT1P1, SUPT16H, UCHL5, PON1, ZNF676, CHTF18, GIT1,
PAK6, CERS1, AP000445.1, HNRNPAB, MVD, CALM3, ZNF492, PLOD3, PCDHB8, PRCC, LSS, TIMELESS, PELP1, GUSBP12, KIF5A, SMPDL3A, TMT1B, RP11-187C18.3, CYP51A1, NEURL1, HDGF, DUT, FAM50B, HNRNPA0, RARRES2P11,
PAPSS1, RNASEH1P2, CPSF4, BRME1, CITED2, CDKN1B, RBM22P5, RP11-420K14.3, RAVER1, MAGEA4, SLC2A4RG, ACAT2, ADSS1, MZT1, LMNB2, PTMS, PCDHB17P, DBX2, RNPEP, SF3B4, FNDC11, VN1R110P, TWNK, MEN1, RP11-599J14.2,
NUDT21, KIFC1, TFAP2A, TLX2, PTBP1, MSI1, MCM5, RASGEF1A, DDX54, HOXC10, PPY2P, KHSRP, MVK, KIF11, ARID3C, ECEL1P3, MFSD6L, RBM8A, DMRT3, FOXD4, ERF, TBC1D10B, NCAPD2, H1-10, NXF2,
MDC1, LIN9, UNG, IGLVIV-59, GUSBP10, SGCZ, ANKRD13B, ESPL1, FDPSP8, CCHCR1, TCF3, NHSL1, TBC1D3JP, PITX3, PLCB3, RMI2, CGB1, ZNF367, SACK1H, POU4F2, NUP133, AGGF1P10, AIFM3, GUCY1A2, TRIM28,
RPS2, KLF16, SYNGR3, PPP5C, RP11-218E15.1, ZNF789, HNRNPUL1, CHRM4, CASKIN1, NDOR1, TUBB4B, CLIP2, NRM, NOC4L, SLBP, USP32P3, DYNC2I2, HNRNPM, IDI1, MYPOP, MCIDAS, FAM20B, MTA1, NACC1, OR8A1
